Organism: Homo sapiens
Source: ChEA3 tissue library, liver
Content: genes co-expressed with the factor in samples of this tissue

Co-expressed genes (300):
PPP6R2, PLXNB1, DNHD1, PAN2, DNAH1, JMJD7-PLA2G4B, GOLGA2P5, RUSF1, ARHGEF10L, AKT2, ZBTB48, MST1, PHKA2, SERPINF2, SLC9A8, TUBGCP6, AGPAT3, C2orf72, RXRA, SCAP, SKIC2, TRIM66, RANBP10, ZNF592, MLXIPL,
VAV2, CLSTN3, ZNF512B, CCDC17, HDAC6, PPIL2, PHF8, PHYKPL, CRY2, MUM1, UBAP1L, IL11RA, TRPV1, SFXN5, DCAF8, PLIN4, SELENOO, GRIPAP1, SS18L1, HNF4A, MYO18A, CHRD, PITPNM2, CLASRP, COL18A1,
ZNF76, PNPLA7, CPSF7, ZNF444, PPP1R12C, CRIPAK, TYK2, SNRNP70, ENGASE, ABCC6, MST1P2, SIK3, AKAP17A, RP5-966M1.6, CECR2, SIK2, CLUH, LRP5L, SPATA25, GOLGA1, PLEKHA6, GTF2IP20, SLC17A9, ECHDC2, CROCC,
PI4KA, PABPC1L, KLF15, DGCR8, MTMR4, LIPG, NISCH, ACAD10, EP400P1, LCN12, FAM20A, GIGYF1, CNNM3, PPP1R13B, ITIH1, WDR27, DMAP1, QRICH2, FAM193B, SLC38A10, FLCN, CAMSAP3, MST1L, TPCN2, WDR59,
PRSS53, CDAN1, STAT2, AKAP1, GAK, SH2B1, OXER1, ATP2B2, MAU2, WASH2P, RXRB, ESRP2, NRBP2, PILRB, RP11-206L10.2, PSD4, HDAC10, ACACB, SCNN1D, RNF123, C15orf62, SF1, PHRF1, ITIH3, ZSWIM8,
MBD1, MBD6, AGXT, AKAP8, VARS2, IQSEC1, WASH5P, RAF1, RBM10, BICRA, TJAP1, SAFB2, PLIN5, EXOC3L4, NADK, CELF1, AGAP6, ZNF276, ARVCF, CXXC1, TSC2, SLC46A1, SLC13A5, DHX16, ANO8,
CBX7, CEACAM19, USP19, FAM229A, TAF4, LRP5, STAG3L5P, GGA1, PLA2G4B, CENATAC, PATZ1, CACTIN, COL27A1, TNS2, TUT1, CLK2, GCKR, MAN2C1, GOLGA8B, FBRSL1, ANKRD24, RECQL5, ZNF335, LZTR1, C2,
GCGR, TMEM63B, GSDMB, ZNF513, GGA3, SYVN1, GLYCTK, NEIL1, RTEL1, BRD1, STAT6, POLE, PEX6, MTSS2, KLC4, PLA2G6, IL6R, SLC22A23, FHIP1B, RBM6, TBC1D24, SEC31B, ASXL1, SLCO2B1, DENND4B,
SPATA13, SH3GL1P3, ARHGEF11, ENOSF1, NFRKB, TOP3B, CHKB-CPT1B, SGK2, RRBP1, NPIPA1, ANGEL1, SNTB1, HPN, CEP164, SH3BP2, ZZEF1, FTCD, DAZAP1, NGEF, TMEM198B, SEMA6C, MICAL3, H6PD, NINL, ZNF862,
FCSK, IGHMBP2, NBPF11, RTKN, CNOT3, PCYT2, C1RL, TAF1C, RALGAPA2, DEPDC5, TSNARE1, SARDH, SUGP2, AC093838.4, TSPAN9, AKT1, RAB17, CDK11A, ACAD11, ATL2, HEXD, CHAD, NPIPB11, MOV10, LTB4R2,
SREBF1, PDE8A, CGN, DBH, GGCX, NPLOC4, EWSR1, WDR6, DCAF5, REXO1, SRSF4, DHX34, CHRNA4, RP11-384K6.6, RFX1, LPAL2, POU5F1P3, AGO4, BDH1, CAMKK2, PCSK4, ILRUN, TEPSIN, SPOUT1, TMEM94,
KLHDC4, SLC39A14, RIPK1, PROC, ANAPC2, WASH6P, YJEFN3, AP000347.2, VTN, AKAP8L, PRDM10, GALT, ZC3H7B, PTOV1, SPG7, TMPRSS6, SLFNL1, ACADVL, CYP4F3, CAPN12, STPG3, OGFR, NR2C2, SLC25A42, SIDT2

Transcription factor: ZXDC (ZXD family zinc finger C)
